Disease: Abnormality of the optic disc
Species: Homo sapiens
Database: DisGeNET, all sources
UMLS: C3808249
Class: Finding

Score 0.1 to 0.3 (26):
CRX, GUCY2D, IMPDH1, KCNJ13, PAX6, PCYT1A, PEX6, RPE65, TULP1, LRAT, IQCB1, IFT140, KIAA0586, CRB1, AIPL1, SEPSECS, SPATA7, RPGRIP1, NMNAT1, CSPP1, CEP290, USP45, RDH12, LCA5, RD3,
GDF6
